base-excision repair, gap-filling
Rattus norvegicus, Gene Ontology annotations

Repair of the damaged strand by the combined action of an apurinic endouclease that degrades a few bases on the damaged strand and a polymerase that synthesizes a 'patch' in the 5' to 3' direction, using the undamaged strand as a template.

Identifier: GO:0006287
Parent terms: is a DNA metabolic process; part of base-excision repair
Aspect: biological process
Evidence codes: IBA biological aspect of ancestor; IEA electronic annotation; ISO sequence orthology; ISS sequence or structural similarity

Genes annotated directly (6):
- Polb (DNA polymerase beta): acts upstream of or within, ISO
- Pcna (proliferating cell nuclear antigen): acts upstream of or within, ISO
- Pole (DNA polymerase epsilon, catalytic subunit): involved in, IBA; IEA; ISO
- Pold1 (DNA polymerase delta 1, catalytic subunit): acts upstream of or within, ISO | involved in, IBA; ISO
- Polg (DNA polymerase gamma, catalytic subunit): acts upstream of or within, ISO
- Poll (DNA polymerase lambda): involved in, ISS; IEA; ISO
